negative regulation of gonadotropin secretion
Rattus norvegicus, Gene Ontology annotations

Any process that stops, prevents, or reduces the frequency, rate or extent of the regulated release of a gonadotropin.

Identifier: GO:0032277
Synonyms: down regulation of gonadotropin secretion; down-regulation of gonadotropin secretion; downregulation of gonadotropin secretion; negative regulation of gonadotrophin secretion
Parent terms: is a regulation of gonadotropin secretion; is a negative regulation of hormone secretion; is a negative regulation of multicellular organismal process
Regulates: negatively regulates gonadotropin secretion
Child terms with annotated genes: negative regulation of luteinizing hormone secretion (6); negative regulation of follicle-stimulating hormone secretion (5)
Aspect: biological process
Evidence codes: IBA biological aspect of ancestor; ISO sequence orthology

Genes annotated directly (2):
- Npvf (neuropeptide VF precursor): involved in, IBA; ISO
- Gja1 (gap junction protein, alpha 1): involved in, ISO

Further genes annotated to more specific terms (9):
- Crhr2 (corticotropin releasing hormone receptor 2)
- Tacr2 (tachykinin receptor 2)
- Oprk1 (opioid receptor, kappa 1)
- Inhbb (inhibin subunit beta B)
- Oprm1 (opioid receptor, mu 1)
- Fst (follistatin)
- Crh (corticotropin releasing hormone)
- Ucn2 (urocortin 2)
- Inha (inhibin subunit alpha)
